Transcription factor: ZNF609 (zinc finger protein 609)
Species: Homo sapiens
Database: ChEA3, GTEx co-expression library
Content: the 300 genes whose expression follows the factor's most closely across GTEx samples

Co-expressed genes (300):
MLLT10 MYO9A ALMS1 MDC1 EP400 ARID2 MSH6 PHF13 PROSER3 BBX NASP STARD9 CNTRL CNTROB TPR C19orf44 BAZ2A EIF4ENIF1 KIAA1328 S100PBP ASXL1 ATXN2L UBAP2L ZNF677 CEP162
USP42 UBR5 PHF3 KHSRP RNF38 SENP1 WDR90 SMG6 JHY IFT81 PRRC2A SETX ZNF525 ZNF236 CMTR1 SNRNP200 MGA ZNF318 KDM1A PDCD7 NUP188 UBR4 SIN3A GMPS AHCTF1
TASOR ZMYM2 SF3B2 SPECC1L TRIM28 DNHD1 DONSON SRRM1 KDM5B HNRNPUL1 SMC3 EID3 YLPM1 SYCE2 PHF8 ZC3H14 RBBP4 EP300 COMMD9 C18orf54 EHMT1 PACRGL PHF1 ANKAR SUPT16H
GPR135 GPATCH2L SRRT PRPF8 HERC5 MBD1 ZFP91 IQUB ZNF829 BRD8 USP1 SUGP2 DDX43 IFT122 IHO1 TEX14 FBXO43 WDR35 SPDYA CEP152 NUP98 DBF4B ANKRD36 SETD2 LMBR1L
GLB1L DHX30 SLC6A16 TTLL5 NFATC4 TRIP12 DNM1P46 HNRNPU ZBTB26 CRAMP1 PCM1 TDRD12 ATXN2 STK36 FAM193A ZNF516 MEX3C ZNF709 DCAF5 ARID4B ZSCAN12 NIPBL PRRC2C MOV10L1 SPINDOC
CAPRIN1 PSMA8 IFT74 CCDC171 SSU72 USP37 LEKR1 ADNP ZNF451 KIAA0753 ZNF19 RBM46 STAG3 LAMTOR2 NAA11 DBF4 DNAH8 TTC21A CCDC180 GPR156 RBM12B RBBP6 RFX2 RNF17 ZNF541
LINC02367 SLC25A31 NUP155 SETD1A CDAN1 HSF2BP LINC01206 TTC12 SBNO1 TEX15 DDX4 SYCP3 HNRNPLL FBRS RBM44 AGBL5 PLEKHG4 XRCC6 POM121L2 SLC9B1 PIWIL1 TDRD10 MEX3B DHX9 CNOT1
TRRAP S1PR2 CEP290 DYNC2I1 KRABD1 TMEM9B ZNF473 ASZ1 SCML2 USP44 SMC1B ZNF345 ZNF599 ZPBP2 TERB1 TMPO-AS1 DAZL HSF5 DMTF1 CATSPERE ZNF607 STK31 C22orf23 NUP210L EP400P1
DMRTB1 TKTL2 PJVK WDR87 ODAD2 NEMP1 MRGBP CETN3 SPATA6 FKBP6 DOT1L LINC02076 RBMXL2 KDM4D MSH5 DCAF4L2 ZBTB32 CCDC158 SHCBP1L LINC00837 SUPT20H REXO5 ZNF496 MORC1 SPATA22
KLF17 AKR1E2 PRR23A HORMAD1 DPY19L2P2 ZIM2 ZCCHC14 POLR1HASP C5orf47 PNMA6E SLC25A3P1 DRC10 PABPC1 LDHAL6B CDK12 SYCP1 TSPYL6 GEMIN4 GGA1 KIF24 BRD2 TPTE2 WDR48 CEP164 KRT18P55
REDIC1 CCDC172 DCP1B UBXN7 TBL2 C18orf63 RGS22 DMRTC2 ZNF546 TSPYL5 KCTD19 HORMAD2 IPO5 SIN3B RNF138 DNAAF8 TUBA3C CCDC74B ADAM2 EXD1 RYK ZFC3H1 ODF2 UIMC1 TERB2
TBP MEX3D MEIOB CEP295 TCAM1P KIF2C AGBL3 PHF7 ST7L GIGYF2 RNF126P1 MAJIN PABIR3 EPHA6 TDRD1 LRRIQ3 EFCAB6 SF1 SAP130 TMEM225B DCAF1 C8orf88 MYADML CEP135 FAM228A
